# Oligo_48, allen brain

Organism: Homo sapiens
Source: Human Reference Atlas ASCT+B tables
Organ: allen brain
References: Siletti, Kimberly et al. 2022. "Transcriptomic diversity of cell types across the adult human brain." bioRxiv. https://doi.org/10.1101/2022.10.12.511898; https://doi.org/10.1101/2022.10.12.511898

Gene markers (2):
- OPALIN (oligodendrocytic myelin paranodal and inner loop protein)
- RP11-38B6.1

Located in: gray matter of forebrain
